Gene set: Preadipocyte_cell_line
Species: Homo sapiens
Database: Enrichr library Jensen TISSUES
Set type: genes or proteins expressed in a tissue or cell type
Resource: http://tissues.jensenlab.org/

Genes (12):
CEBPA, CEBPB, CEBPD, CFD, FABP4, FXN, GPC3, GPD1, LPL, NOC3L, PPARG, THRA
